# larval abdominal segment 8

Organism: Drosophila melanogaster
Source: FlyBase phenotype annotations (phenotypic class, or the anatomical structure affected)

Any abdominal segment 8 of the larva.

Genes whose perturbation gives this phenotype (5):
- hry (hairy): hry<41> PMID:17246301; hry<25> PMID:17246301
- Pcl (Polycomblike): Pcl<1> (ectopic); Pcl<1> (ectopic, germline clone)
- hb (hunchback): hb<8> PMID:9376318
- E(z) (Enhancer of zeste): E(z)<32> (maternal effect, heat sensitive) PMID:2341036
- Scm (Sex comb on midleg): Scm<1> (ectopic, germline clone); Scm<1> (ectopic)

Further genes annotated to more specific terms (35):
pnt, oc, Sce, ftz, numb, Abd-B, ptc, Abd-B::Dfd, Ino80, l(3)88EFh, vah, tra2, hop, gsb, D, gt, hh, tsl, en, gsb-n, Stat92E, slp2, insc, nkd, slp1,
ix, Cdk4, tor, dsh, smo, wg, Gug, ct, prd, trk

Identifier: FBbt:00001755
Parent terms: is a abdominal segment 8; is a larval terminal segment
Child terms with annotated genes: female genital disc (1); embryonic/larval abdominal 8 sensillum (4); abdominal 8 ventral denticle belt (29); female genital primordium (1); hypodermal muscle of larval abdominal 8 (2); larval abdominal 8 neuromere (1)
